Organism: Homo sapiens
Source: Harmonizome
curated annotations of genes with biological processes

CLEC7A, KIT, NOS2, PLCG2, SCIMP (positive regulation of leukocyte mediated immunity; Any process that activates or increases the frequency, rate, or extent of leukocyte mediated immunity. (Gene Ontology, GO_0002705))
TBX2 (regulation of cardiac chamber formation; Any process that modulates the frequency, rate or extent of cardiac chamber formation. (Gene Ontology, GO_1901210))
TMC1, TMC2 (vestibular reflex; A reflex process in which a response to an angular or linear acceleration stimulus begins with an afferent nerve impulse from a receptor in the inner ear and ends with the compensatory action of eye muscles. Signaling never reaches a level of consciousness. (Gene Ontology, GO_0060005))
DAXX, HNRNPA1, HSF1, MAPK13, ZC3H12A (response to sodium arsenite)
RIGI, IFIH1, SERINC3, SERINC5, TLR3, ZCCHC3 (detection of virus; The series of events in which a stimulus from a virus is received and converted into a molecular signal. (Gene Ontology, GO_0009597))
SLC11A1 (MHC class II biosynthetic process; The chemical reactions and pathways resulting in the formation of major histocompatibility protein class II. (Gene Ontology, GO_0045342))
NR1H3 (negative regulation of pancreatic juice secretion; Any process that decreases the rate, frequency or extent of pancreatic juice secretion, the regulated release of pancreatic juice by the exocrine pancreas into the upper part of the intestine. (Gene Ontology, GO_0090188))
SCX (tendon development; The process whose specific outcome is the progression of a tendon over time, from its formation to the mature structure. A tendon is a fibrous, strong, connective tissue that connects muscle to bone or integument and is capable of withstanding tension. Tendons and muscles work together to exert a pulling force. (Gene Ontology, GO_0035989))
ALDH6A1, DPYD, DPYS (thymine metabolic process; The chemical reactions and pathways involving thymine, 5-methyluracil, one of the two major pyrimidine bases present (as thymidine) in DNA but not found in RNA other than (as ribothymidine) in transfer RNA, where it is a minor base. (Gene Ontology, GO_0019859))
CYP1A2, CYP2D7, CYP3A4, CYP3A5, NNMT (alkaloid metabolic process; The chemical reactions and pathways involving alkaloids, nitrogen containing natural products which are not otherwise classified as peptides, nonprotein amino acids, amines, cyanogenic glycosides, glucosinolates, cofactors, phytohormones or primary metabolites (such as purine or pyrimidine bases). (Gene Ontology, GO_0009820))
CD14, CD36, TLR2, TLR6 (cellular response to diacyl bacterial lipopeptide; Any process that results in a change in state or activity of a cell (in terms of movement, secretion, enzyme production, gene expression, etc.) as a result of a diacylated bacterial lipopeptide stimulus. (Gene Ontology, GO_0071726))
POU3F3 (macula densa development; The process whose specific outcome is the progression of the macula densa over time, from its formation to the mature structure. The macula densa is an area of specialized cells in the distal tubule that makes contact with the vascular pole of the glomerulus. (Gene Ontology, GO_0072024))
CMPK2, DTYMK (dTTP biosynthetic process; The chemical reactions and pathways resulting in the formation of dTTP, deoxyribosylthymine triphosphate. (Gene Ontology, GO_0006235))
DGUOK (guanosine-containing compound metabolic process; The chemical reactions and pathways involving guanosine-containing compounds (guanosines). (Gene Ontology, GO_1901068))
GBA1, RAB3GAP1, RAB3GAP2, SVIP (positive regulation of lipoprotein metabolic process; Any process that activates or increases the frequency, rate or extent of the chemical reactions and pathways involving lipoproteins, any conjugated, water-soluble protein in which the nonprotein group consists of a lipid or lipids. (Gene Ontology, GO_0050747))
CYP2A6 (phenylpropanoid catabolic process; The chemical reactions and pathways resulting in the breakdown of aromatic derivatives of trans-cinnamic acid. (Gene Ontology, GO_0046271))
BMP2, CD34, SHH (regulation of odontogenesis; Any process that modulates the frequency, rate or extent of the formation and development of a tooth or teeth. (Gene Ontology, GO_0042481))
APOD, CD200, CD200R1, LRCH1, RIPOR2 (negative regulation of T cell migration; Any process that stops, prevents or reduces the frequency, rate or extent of T cell migration. (Gene Ontology, GO_2000405))
CERS2 (negative regulation of Schwann cell migration)
ADAM8, CCR2, XCL1 (positive regulation of thymocyte migration; Any process that activates or increases the frequency, rate or extent of thymocyte migration. (Gene Ontology, GO_2000412))
AKR1B10, AKR1C3, SRD5A3 (polyprenol catabolic process; The chemical reactions and pathways resulting in the breakdown of polyprenols, prenols with more than 4 isoprenoid residues, which may be all-trans, or a mixture of cis and trans. (Gene Ontology, GO_0016095))
FGFR2 (prostate glandular acinus morphogenesis)
NDUFAF7 (peptidyl-arginine methylation, to symmetrical-dimethyl arginine; The process of methylation of peptidyl-arginine to form peptidyl-N(omega),N'(omega)-dimethyl-L-arginine. (Gene Ontology, GO_0019918))
APOA4, GPX3, MGST1 (response to lipid hydroperoxide; Any process that results in a change in state or activity of a cell or an organism (in terms of movement, secretion, enzyme production, gene expression, etc.) as a result of a lipid hydroperoxide stimulus. Lipid hydroperoxide is the highly reactive primary oxygenated products of polyunsaturated fatty acids. (Gene Ontology, GO_0006982))
LILRB4 (positive regulation of lymphocyte anergy; Any process that activates or increases the frequency, rate, or extent of lymphocyte anergy. (Gene Ontology, GO_0002913))
FUZ (regulation of neural crest formation; Any process that modulates the rate, frequency, or extent of neural crest formation. Neural crest formation is the formation of the specialized region of ectoderm between the neural ectoderm (neural plate) and non-neural ectoderm. The neural crest gives rise to the neural crest cells that migrate away from this region as neural tube formation procedes. (Gene Ontology, GO_0090299))
ATP13A2 (peptidyl-aspartic acid autophosphorylation)
CDS1, CDS2, TAMM41 (CDP-diacylglycerol metabolic process; The chemical reactions and pathways involving CDP-diacylglycerol, CDP-1,2-diacylglycerol, a substance composed of diacylglycerol in glycosidic linkage with cytidine diphosphate. It is a common intermediate in phospholipid biosynthesis. (Gene Ontology, GO_0046341))
SPAST, VCP (spindle disassembly)
ITSN1, ITSN2 (clathrin-dependent synaptic vesicle endocytosis)

Collection: GO Biological Process Annotations 2023
